Spermatocytic seminoma
Homo sapiens, Enrichr library DisGeNET

Set type: genes associated with a disease
Resource: https://www.disgenet.org

Genes (10):
DDX4, DMRT1, FGFR3, HRAS, POU2F2, QPCT, SAGE1, SLC22A2, STK10, STK11
